Set: PMC2946283-1471-213X-10-98-S8.XLSX-Table S19 DOWN In ES-BC Vs ES-Unnamed 2
Species: Homo sapiens
Database: Enrichr library Rummagene signatures
Study: PMC2946283
Set type: gene sets mined from supplementary tables of open-access papers
Resource: https://rummagene.com/

Labelled down (939):
POLE, RPRM, TERF1, CCNB1, PUM3, LARGE2, DIAPH2, CBX2, CEACAM6, NCAPD3, HAUS7, NOB1, RAB17, SLC44A1, CCDC86, CAD, DCPS, CHST4, TTC39B, RNF135, ITM2A, QTRT2, TKT, SRD5A1, RANBP1,
RPS21, DDX25, DPP3, HMGA1, CKS1B, ACOT9, JARID2, HLA-DOA, PSG6, IL20RB, BUB3, DNA2, TRERF1, ELL3, SET, HNRNPA2B1, TMEM125, TPST2, PPP1R1B, KIF18A, NAE1, CGN, ZWILCH, RPS24, FBXO28,
UNC5D, RPL6, NMU, SOX21, PTRH2, CPSF3, DDX39A, CTH, CCNE1, NDUFAF7, RHBDL3, BYSL, FRAT2, KCNQ2, SLC6A15, EIF3B, RBM4, H2AZ1, NUP37, MBP, ITGA6, GPR19, PLS1, PPP1R35, NUP155,
KCNK1, BUB1B, CTPS1, NR2C1, KIF20B, TMX1, TRIML2, PPP1CC, CNDP2, CMSS1, LARP1B, MMP25, MT2A, PCOLCE2, KIF11, PHF5A, PSG1, SUPT16H, MAPK13, TTC39C, GUCA1A, TICRR, ESPL1, IQGAP2, ERBB2,
PTPRZ1, TBCE, FNBP1L, ZIK1, HTR3A, HSPE1, GET4, DTL, SEMA4D, PNO1, NUP107, GNPTAB, PRMT3, EDNRB, HNRNPA3, TMEM64, YEATS4, GNG4, OIP5, ARHGAP19, MND1, AIF1L, TLCD1, RBBP8, MCM10,
CDH1, ASS1, HESX1, CCNA2, ATP2A2, MARVELD3, PRPS2, BCL11A, KCND2, BUB1, PMAIP1, CEP55, ERP29, CSE1L, LIG1, RAD51AP1, CDA, KARS1, SPHK2, STEAP2, DARS2, EIF4EBP2, CNFN, PLP1, NMRK2,
GRB14, MBD2, POLR1E, SNURF, SFT2D1, UCP2, MSH2, ACTB, CLDN10, PCK2, MYOZ3, RNF26, SLC7A1, NUP88, PSAT1, BAX, PTTG3P, SPC25, CHCHD1, PSG8, NIFK, LYAR, MOB3B, PSG4, RMI1,
ABRACL, MAPK1, MIS18A, RPL17, DNAJB6, LMNB1, NAT10, BEND3, NLRX1, MAK16, RPL29, ZBTB3, KIT, TRIM71, UGP2, PDCD2L, HMMR, SELENOV, POLQ, UTP18, SIRT1, PAQR4, EIF4E3, MCM4, PPP2R1B,
SLC4A11, LRP8, NTHL1, KLKB1, RHNO1, NUP54, CKMT1B, LIMA1, PFN1, PPA1, NMRAL1, PPP2R2B, KCNE5, GMDS, SNRPF, NOLC1, IMPDH2, RHBDF2, DNMT3B, SAPCD2, RARRES2, RNASEH2A, SLC39A10, FLVCR1, HNRNPCL1,
GTSE1, GCSH, RPL13A, NEMP1, FCHO1, PDK3, PHF21B, TXLNG, IQCB1, TRIM28, FOXM1, NSUN5P2, NEK2, PSRC1, CNIH4, ZIC3, UTP15, TAF5, NME1, FBXO11, GCNT1, CDCA8, FBL, DEPDC1, BNC2,
HSP90AB1, LAS1L, SNRPN, MGME1, ZBTB24, STEAP3, ORC1, RBPJ, CARD10, RPL12, VRTN, RCC2, GLIPR1L1, SLC15A3, CRMP1, MOCOS, SLC66A3, INA, CDCA7, MAP7, DPH6, ACTL6A, LTV1, NCAPG, TEDC2,
RAB3C, SEC23B, APH1B, CENPV, TACC3, MYO10, EPHA1, WDFY2, ALPG, GART, PAICS, LIN28B, LRRCC1, MCM2, EIF4A1, THBS2, PTTG2, PFAS, GDF3, UNC5A, CYP26A1, TGIF1, RECQL4, CBS, HNRNPAB,
MCM6, CD9, RAC3, SAAL1, SEH1L, SYN2, FANCB, GMNN, CEACAM4, CENPA, CKAP2L, CDC7, NME3, RGMA, TK1, PTBP3, HYLS1, GLDC, CCNC, TCL1B, CENPW, TTK, POC1A, IGF2BP3, BCL2L12,
SIVA1, TROAP, MARVELD2, FEZ1, FOXA3, DEK, CHAF1B, RNF44, SCGB3A2, CDCA4, SCPEP1, SPIN4, KCTD8, LPCAT1, CDC20, RINL, HMGB3, FAR2, HPDL, NUDT5, CLDN7, SH3GL2, NT5DC2, FHDC1, PSTK,
LIN28A, GTF2H4, KIF2C, IFITM1, PYCARD, ALPP, RDM1, STMN1, CDT1, ABCE1, PCNX2, AARS1, GCDH, MATK, CWF19L2, SACK1H, XPO1, SHPK, MCM7, ORC3, EXO1, CKS2, AASS, GUCA1ANB-GUCA1A, ARHGEF19,
CFAP95, MICA, CAMKV, STIL, PSG3, DLGAP5, AURKB, USO1, SKA3, GCLM, THYN1, MTA3, FANCG, THOC3, OVOL2, SLC25A29, NCAPD2, FZD7, TCN2, NASP, COCH, VASH2, WNK3, RFWD3, PCNA,
SNRPGP15, YARS2, SPINT1, CCNF, CENPE, NPM3, C1GALT1, PSMB2, STEAP1B, TAF15, MASTL, ALPL, POLD1, RND2, CARHSP1, ME2, ZNF296, NUP35, PECR, DDX21, MSH6, CHST7, CHTF18, PLAAT3, CKB,
ECT2, UST, KMT5B, NUDT1, TXNRD2, INAVA, EIF1AX, BFAR, U2AF1, POU5F1, KNSTRN, CHST6, MTF2, PLA2G7, BAIAP2L1, PRKX, KRTCAP3, WRN, PSMB8, GPC4, POLR2D, GTF2E1, BRI3BP, FANCI, LSM7,
KIF20A, CCDC77, LPAR4, ODAD2, BLM, USP44, WDR4, PHGDH, PIM2, TJP3, IPO11, MID1IP1, KIFC1, FGFR4, UBE2T, TOP2A, FSD1, EXOSC5, ITPR3, GRB7, ZFP42, FLAD1, DPH2, DNAJC7, TAGLN2,
CLDN23, CHEK1, PLK1, GARIN1B, EXOSC9, RAD54B, CEACAM7, S100A6, ERBB3, PPP1R14B, PRIM1, PCLAF, NR2C2AP, MCM5, GINS2, DKC1, RPA3, PTGES3, PRPS1, HNRNPC, TESMIN, SUV39H1, DHX33, MCM3, CDC45,
TOP1MT, LRIG1, PRMT1, TFAP2C, PKMYT1, JADE1, KIF4A, ENOPH1, HSD11B2, MRPL42, CLDN6, FASTKD4, PUS7, DPPA4, CRB3, TARS1, GPATCH4, RPA1, ITLN2, CHST9, MAN2A1, HJURP, CA11, TUBA4A, PSG9,
ATL3, OSBPL10, EARS2, L2HGDH, SCG3, DCUN1D5, SLC16A9, PIMREG, OTX2, MIS18BP1, TUBB2A, CXADR, ACAP1, PDPN, IDO1, PPT1, PTPN6, SALL2, JADE2, MMS19, TTF2, IDH1, BRIX1, CDCA7L, PRR11,
ARHGEF16, MRPL44, WDR12, POLA2, TMEM132D, ALPI, CCM2L, CENPN, ATIC, PRSS8, AHCY, MCUB, MICB, SMPDL3B, CENPQ, SCG5, RPP40, TIMELESS, GRB10, PITPNC1, RTN4IP1, NOP56, TMPRSS2, GAL, MEGF10,
C1QBP, DDX10, RAB3B, MTHFD2, NUDT15, RRS1, POU5F1B, DCLRE1A, PDZD4, RPS7, GFPT2, POLA1, SLC39A14, RRAS2, PARD6A, PLK4, NLGN4X, CEACAM5, ADGRG2, TALDO1, SEMA6A, PPP4R4, DHTKD1, KIF3C, PRODH,
DSN1, PDE5A, CD24, SYNE4, NOC3L, GSTO2, TCF7L1, NHP2, BOP1, HASPIN, POLR3G, SHMT1, CORO2A, ITPK1, APRT, LRAT, PPP2R2C, GJA1, LSM4, NIP7, SMIM14, RPRML, GINS3, HAS3, MFHAS1,
EEF1E1, KIF5C, CDCA2, MICAL1, ZWINT, TIPIN, PSMG1, NDC80, ARFGEF1, SLC7A3, SCNN1A, MTHFD1, SLC29A1, CDKN3, CHEK2, PALB2, STEAP1, IL17RB, CEBPZ, SLC7A8, ADSS2, IPO4, CCDC59, ALG6, HEATR1,
PLPP1, ERCC6L, DSCC1, TBPL1, UGT3A2, PDCD2, PPM1E, RPL39L, PODXL, NDC1, DCLK1, SLC16A5, TTLL12, NPTX2, CDCA5, CDR2, CENPU, METTL21A, RCL1, PROSER1, KDF1, MYO19, TIMM44, COBL, KCNG3,
ACOT7, MUTYH, CFAP298, TSPAN33, PIR, ADCK2, RNF125, LGALSL, NTS, FGF2, FEN1, NCAPG2, PIAS2, RIDA, PPP1R16B, JPT1, SPDL1, ARMC6, AMMECR1, SEPHS1, NIF3L1, RBM47, SNRNP40, SMARCA5, PAK1IP1,
NUP205, EIF1AY, LITAF, UCK2, BCAT1, MDN1, ONECUT1, SLC7A14, PPAT, PFDN6, EPB41L2, HACL1, PIF1, LIN7A, SNRPG, PRKY, CDCA3, MELK, DBNDD1, TRAF5, ITGB3BP, ZC3HAV1, HELLS, PANK2, MRE11,
SLC45A3, RFC3, TLE1, NQO2, MTARC1, ITGB5, CDC25A, TPX2, HNRNPCL4, PKN3, SYT6, NOPCHAP1, WDR75, MYB, STRBP, SLC35F2, ANAPC1, KNTC1, IFITM3, OLFML3, EIF4E2, AMD1, PARPBP, RESF1, UGT3A1,
AURKA, GNL3, CCNB2, SOX2, DYNAP, GRPEL2, SALL4, LHFPL4, ECHDC2, MRPL11, SETSIP, CDK7, SGO1, HNRNPL, AGPS, L1TD1, CNMD, DDIAS, OCIAD2, ZSCAN10, TRIM6, NUSAP1, BORA, SORL1, THY1,
PHC1, COQ2, CENPM, CYP2S1, CCT3, DEPDC1B, PLXDC2, IMPA2, TJP2, SEMG1, GPR160, NLGN4Y, MAD2L2, MAMDC2, BAIAP2L2, FAXC, POLR1D, CYB5R2, CHST5, HMBS, UGT8, SRBD1, ZIC2, NLRP7, EXOSC3,
POLE2, AUNIP, SLC71A2, NUP210, FANCD2, TUBB3, EMG1, KIF4B, HPRT1, RAD54L, SYT14, LMNB2, SGO2, NSUN7, CDC25C, CCDC169-SOHLH2, KIF1A, CUZD1, GABRB3, UBE2C, PROM1, LRRN1, PSIP1, SLC39A1, HSP90AB3P,
APOC1, KNOP1, HNRNPM, SARS2, CKMT1A, CNTNAP2, DCP2, TENT5B, DMKN, PASK, POP7, KIF15, ATP11C, DUT, COQ3, VAT1L, PDSS1, RUVBL1, GATAD2A, TRIP13, PRDM14, UNC93B1, RPF2, DTWD1, SOX15,
PAK1, MCU, ARAP3, PINX1, NEIL3, NUCLEOLIN, RAB38, MIX23, PSG7, HNRNPD, SEMG2, NLRP2, SNRPA, IQGAP1, TIMP2, GALR2, NFE2L3, SACK1D, CEACAM1, UNG, ORC2, LSM5, AGTRAP, VRK1, CTSC,
DRAXIN, CHAF1A, ALDH1B1, PTTG1, BANF1, SKP2, RAP1GAP2, PLA2G3, UCHL1, ESRP1, GPM6B, RFC4, MYO5C, OTUD6B, RPS3, PRELID1, WSCD1, NLRP12, IGSF21, OLFM1, PLCXD1, MAP4K1, INCENP, USP9X, SLC1A5,
FZD5, WDHD1, TNRC6A, HNRNPCL2, EPCAM, BCCIP, MRPL3, TUBB2B, NSUN5, SOHLH2, SS18L2, PROK2, RUVBL2, PARP1, KCNS3, ETV4, AOX1, FOXO1, PTMA, ADSL, GPRIN2, MAGOH, ITLN1, PMEL, KIF23,
ERH, TMEM131L, CEACAM3, MGST1, CA14, RMI2, MT1X, TYRO3, SGSM1, PUS1, NOL11, RSL1D1, PTPRF, ANKRD35
